peptidyl-lysine trimethylation
Homo sapiens, Harmonizome dataset GO Biological Process Annotations

The methylation of peptidyl-lysine to form peptidyl-N6,N6,N6-trimethyl-L-lysine. (Gene Ontology, GO_0018023)

Link: http://amigo.geneontology.org/amigo/term/GO:0018023
Set type: biological process
Association: gene-biological process associations from curated gene annotations
Measurement: association by literature curation

Genes (20):
- ARID4A (AT-rich interaction domain 4A)
- ARID4B (AT-rich interaction domain 4B)
- CTR9 (CTR9 component of Paf1/RNA polymerase II complex)
- EEF2KMT (eukaryotic elongation factor 2 lysine methyltransferase)
- KMT2A (lysine methyltransferase 2A)
- KMT2B (lysine methyltransferase 2B)
- KMT5B (lysine methyltransferase 5B)
- KMT5C (lysine methyltransferase 5C)
- OGT (O-linked N-acetylglucosamine (GlcNAc) transferase)
- RTF1 (RTF1 homolog, Paf1/RNA polymerase II complex component)
- SETD2 (SET domain containing 2, histone lysine methyltransferase)
- SETD3 (SET domain containing 3, actin N3(tau)-histidine methyltransferase)
- SETDB1 (SET domain bifurcated histone lysine methyltransferase 1)
- SKIC8 (SKI8 subunit of superkiller complex)
- SUV39H1 (SUV39H1 histone lysine methyltransferase)
- SUV39H2 (SUV39H2 histone lysine methyltransferase)
- TET2 (tet methylcytosine dioxygenase 2)
- TET3 (tet methylcytosine dioxygenase 3)
- VCPKMT (valosin containing protein lysine methyltransferase)
- ZNF335 (zinc finger protein 335)
